Organism: Homo sapiens
Source: Enrichr library Rummagene signatures
Set type: gene sets mined from supplementary tables of open-access papers
Resource: https://rummagene.com/

Labelled up (13):
AGR2, ALG5, ARF4, ATP2B2, CALB1, CCDC88C, COQ2, ETFDH, GINS1, HBEGF, PEX19, SHCBP1, SNRPA1

Set: PMC4748538-12864 2016 2423 MOESM5 ESM.xlsx-Add Fille 5D Comp Up-Reg genes-Unnamed 2
Study: PMC4748538
